positive regulation of neutrophil migration
Rattus norvegicus, Gene Ontology annotations

Any process that activates or increases the frequency, rate or extent of neutrophil migration.

Identifier: GO:1902624
Synonyms: up regulation of neutrophil migration; up-regulation of neutrophil migration; upregulation of neutrophil migration
Parent terms: is a positive regulation of leukocyte migration; is a regulation of neutrophil migration
Regulates: positively regulates neutrophil migration
Child terms with annotated genes: positive regulation of neutrophil chemotaxis (30); positive regulation of neutrophil extravasation (9)
Aspect: biological process
Evidence codes: IMP mutant phenotype; ISO sequence orthology; ISS sequence or structural similarity

Genes annotated directly (5):
- Il1a (interleukin 1 alpha): involved in, IMP PMID:1826836
- Fut7 (fucosyltransferase 7): involved in, ISS; ISO
- Rtn4 (reticulon 4): involved in, ISO
- Fut4 (fucosyltransferase 4): involved in, ISS; ISO
- Nckap1l (NCK associated protein 1 like): involved in, ISO

Further genes annotated to more specific terms (36):
- Thbs4 (thrombospondin 4)
- Ripor2 (RHO family interacting cell polarization regulator 2)
- Ednra (endothelin receptor type A)
- Sell (selectin L)
- Dapk2 (death-associated protein kinase 2)
- Xcl1 (X-C motif chemokine ligand 1)
- C3ar1 (complement C3a receptor 1)
- Il23a (interleukin 23 subunit alpha)
- Myo1f (myosin IF)
- Adam8 (ADAM metallopeptidase domain 8)
- Mcu (mitochondrial calcium uniporter)
- C1qbp (complement C1q binding protein)
- Ptger4 (prostaglandin E receptor 4)
- Ccl19 (C-C motif chemokine ligand 19)
- Rac2 (Rac family small GTPase 2)
- Il1r1 (interleukin 1 receptor type 1)
- Ccl21 (C-C motif chemokine ligand 21)
- Cd99l2 (CD99 molecule-like 2)
- Ccr7 (C-C motif chemokine receptor 7)
- Camk1d (calcium/calmodulin-dependent protein kinase ID)
- Edn1 (endothelin 1)
- Tirap (TIR domain containing adaptor protein)
- Cd74 (CD74 molecule)
- Il1b (interleukin 1 beta)
- Rac1 (Rac family small GTPase 1)
- Dysf (dysferlin)
- Cd99 (CD99 molecule (Xg blood group))
- Dnm1l (dynamin 1-like)
- Perp (p53 apoptosis effector related to PMP22)
- Mdk (midkine)
- Mospd2 (motile sperm domain containing 2)
- Pawr (pro-apoptotic WT1 regulator)
- Cxcr2 (C-X-C motif chemokine receptor 2)
- Lbp (lipopolysaccharide binding protein)
- Ptger3 (prostaglandin E receptor 3)
- C5ar1 (complement C5a receptor 1)
